# chromatin-protein adaptor activity

Organism: Dictyostelium discoideum
Source: Gene Ontology annotations
Aspect: molecular function
Evidence codes: IBA biological aspect of ancestor

An adaptor activity that brings together a protein and a region of the chromatin, such as a nucleosome, to establish or maintain the chromatin localization of the protein, or the complex to which it belongs.

Genes annotated directly (3):
- cut5 (BRCT domain-containing protein): enables, IBA
- rad17 (hypothetical protein): enables, IBA
- DDB_G0289547 (RNA recognition motif-containing protein RRM): enables, IBA

Further genes annotated to more specific terms (11):
- DDB_G0284153 (hypothetical protein)
- DDB_G0268158 (PHD zinc finger-containing protein)
- DDB_G0282409 (BRD group protein)
- wdr5 (WD40 repeat-containing protein)
- DDB_G0283859 (BRD group protein)
- DDB_G0283749 (hypothetical protein)
- DDB_G0286539 (hypothetical protein)
- DDB_G0293800 (BRD family protein kinase)
- DDB_G0270170 (BRD family protein kinase)
- DDB_G0272054 (DUF1325 family protein)
- DDB_G0275737 (hypothetical protein)

Identifier: GO:0140463
Synonyms: chromatin adaptor; chromatin adaptor activity; chromatin receptor; chromatin-protein adaptor; protein-chromatin adaptor activity
Parent terms: is a protein-macromolecule adaptor activity
Child terms with annotated genes: histone reader activity (11)
